Organism: Rattus norvegicus
Source: Alliance of Genome Resources disease annotations
Evidence codes: IEA electronic annotation

Associated genes (3):
- Flnb (filamin B): implicated via orthology, IEA based on cher (Dme)
- Flnc (filamin C): implicated via orthology, IEA based on FLNC (Hsa), Flnc (Mmu), cher (Dme)
- Flna (filamin A): implicated via orthology, IEA based on cher (Dme)

Disease: myofibrillar myopathy 5
A myofibrillar myopathy that has material basis in heterozygous mutation in the FLNC gene on chromosome 7q32.
Identifier: DOID:0080096
Synonyms: filamin C-related myofibrillar myopathy; filaminopathy; filaminopathy, autosomal dominant; MFM5; MFM, filamin C-related
Parent terms: is a autosomal dominant disease; is a myofibrillar myopathy
